meningococcal disease
Homo sapiens, Harmonizome dataset GAD Gene-Disease Associations

Infections with bacteria of the species NEISSERIA MENINGITIDIS. (Experimental Factor Ontology, EFO_0004249)

Set type: disease
Association: gene-disease associations curated from genetic association studies
Measurement: genetic association by data aggregation from genome-wide association and other genetic association studies

Genes (15):
DEFA4, DEFB1, FCGR2A, FCGR3A, FCGR3B, IL10, IL1A, IL1B, IL1RN, IL4, PARP1, SERPINE1, SERPING1, TAF1, TLR4
